UBE2V1 (Homo sapiens): relations recorded in curated interaction databases

UBE2V1 interacts with ACOX1 (IntAct) [PMID 25260751]; AGR2 (BioGRID) [PMID 30575818]; AHCYL1 (BioGRID) [PMID 22939629]; ANKRD13A (IntAct) [PMID 25260751]; ANKRD13D (IntAct) [PMID 25260751]; APBB2 (IntAct) [PMID 32814053]; APEX1 (BioGRID) [PMID 28986522]; APEX2 (IntAct) [PMID 25260751]; APPL1 (IntAct) [PMID 25260751]; AQP6 (BioGRID) [PMID 32296183]; ARIH2 (IntAct/BioGRID) [PMID 19549727]; ASCC2 (IntAct) [PMID 25260751]; ATP6V1B2 (BioGRID) [PMID 22939629]; ATP6V1F (BioGRID) [PMID 22939629]; ATP6V1G1 (BioGRID) [PMID 22939629]; ATXN1 (IntAct) [PMID 32814053]; ATXN3 (IntAct) [PMID 25260751]; BAP1 (IntAct) [PMID 25260751]; BIRC2 (BioGRID) [PMID 18570872]; BIRC3 (IntAct/BioGRID) [PMID 16547522, 18570872, 25260751]; BIRC7 (IntAct) [PMID 25260751]; BIRC8 (IntAct/BioGRID) [PMID 19549727]; CALM2 (IntAct) [PMID 25260751]; CAND1 (BioGRID) [PMID 35831314]; CARD14 (IntAct) [PMID 25260751].
UBE2V1 interacts with CASP8 (IntAct) [PMID 19427028]; CBLB (IntAct) [PMID 25260751]; CCDC69 (IntAct) [PMID 25260751]; CD74 (IntAct) [PMID 25260751]; CEP85 (IntAct) [PMID 25260751]; CHORDC1 (BioGRID) [PMID 26344197, 35831314]; CHRNA4 (BioGRID) [PMID 33961781]; CNR2 (BioGRID) [PMID 32296183]; COLEC10 (HPRD) [PMID 16236267]; CREB3L1 (BioGRID) [PMID 32296183]; CRELD1 (IntAct) [PMID 25260751]; CRYAA (IntAct) [PMID 32814053]; CTAG1A (IntAct/BioGRID) [PMID 32296183]; CTAG1B (IntAct/BioGRID) [PMID 32296183]; CUEDC1 (IntAct) [PMID 25260751]; CUL3 (IntAct) [PMID 19427028]; CUL4A (BioGRID) [PMID 32235678]; DAZAP2 (IntAct/BioGRID) [PMID 32296183]; DBF4B (IntAct) [PMID 25260751]; DCUN1D1 (IntAct/BioGRID) [PMID 25260751, 35831314]; DCUN1D2 (IntAct) [PMID 25260751]; DENND6B (IntAct) [PMID 25260751]; DMWD (IntAct) [PMID 32814053]; DNAJB2 (IntAct) [PMID 25260751]; DNAJB6 (IntAct) [PMID 25260751].
UBE2V1 interacts with DTX3 (IntAct/BioGRID) [PMID 19549727]; DZIP3 (IntAct/BioGRID) [PMID 19549727]; ECHS1 (BioGRID) [PMID 22863883]; ELAVL1 (BioGRID) [PMID 19322201]; EPB41 (IntAct) [PMID 17353931]; EPHA1 (IntAct) [PMID 25260751]; EPN1 (IntAct) [PMID 25260751]; ERP44 (IntAct) [PMID 26496610]; ESR2 (BioGRID) [PMID 29509190]; FAF2 (IntAct) [PMID 25260751]; FAM168A (IntAct/BioGRID) [PMID 25416956, 31515488]; FAM184A (IntAct) [PMID 25260751]; FAM209A (BioGRID) [PMID 32296183]; FGFR3 (IntAct) [PMID 32814053]; FKBP6 (IntAct) [PMID 25260751]; G6PD (BioGRID) [PMID 22863883]; GGA2 (IntAct) [PMID 25260751]; GMPPB (BioGRID) [PMID 26344197]; GOT1 (BioGRID) [PMID 35831314]; GPR152 (BioGRID) [PMID 32296183]; GRIN2C (IntAct) [PMID 32814053]; GRIPAP1 (IntAct) [PMID 25260751]; GSN (IntAct) [PMID 32814053]; HBA1 (BioGRID) [PMID 33961781]; HBA2 (BioGRID) [PMID 33961781].
UBE2V1 interacts with HBB (BioGRID) [PMID 33961781]; HBS1L (IntAct) [PMID 25260751]; HGS (IntAct) [PMID 25260751]; HINT1 (BioGRID) [PMID 26344197]; HIP1 (IntAct) [PMID 25260751]; HIP1R (IntAct) [PMID 25260751]; HNF4A (BIND) [PMID 14988562]; HSD17B10 (IntAct/BioGRID) [PMID 29128334]; HSPA5 (IntAct) [PMID 32814053]; IKBKE (IntAct) [PMID 17353931]; ILRUN (IntAct) [PMID 25260751]; IMPACT (IntAct) [PMID 25260751]; INTS3 (IntAct) [PMID 25260751]; IQCB1 (IntAct/BioGRID) [PMID 21565611]; ITPA (BioGRID) [PMID 26344197]; KIF1B (IntAct) [PMID 32814053]; KITLG (HPRD) [PMID 12481031]; KLK6 (IntAct) [PMID 32814053]; KRT36 (IntAct) [PMID 25260751]; LDHB (BioGRID) [PMID 22863883]; LRSAM1 (IntAct) [PMID 25260751]; MAP3K1 (BioGRID) [PMID 25260751]; MAPK3 (IntAct) [PMID 26496610]; MEX3C (BioGRID) [PMID 30631154]; MFSD6 (IntAct) [PMID 25260751].
UBE2V1 interacts with MID1 (IntAct/BioGRID) [PMID 19549727]; MINDY3 (IntAct) [PMID 25260751]; MINPP1 (BioGRID) [PMID 33961781]; MKRN3 (IntAct/BioGRID) [PMID 19549727]; MSL3 (IntAct) [PMID 25260751]; MYH11 (IntAct) [PMID 26496610]; NCR3LG1 (BioGRID) [PMID 33961781]; NEK10 (IntAct) [PMID 25260751]; NME2 (BioGRID) [PMID 26344197]; NPLOC4 (IntAct) [PMID 25260751]; NUDT6 (IntAct) [PMID 25260751]; NUP43 (BioGRID) [PMID 32344865]; ODF2 (IntAct) [PMID 25260751]; OTUB1 (IntAct/DIP) [PMID 22367539]; P2RY6 (IntAct/BioGRID) [PMID 30833792]; PAK2 (IntAct) [PMID 17353931]; PAX6 (IntAct) [PMID 26496610]; PELI1 (IntAct/BioGRID) [PMID 19734906, 21204785, 25260751, 36179399]; PELI2 (IntAct) [PMID 25260751]; PELI3 (BioGRID) [PMID 23892723]; PGRMC2 (BioGRID) [PMID 32296183]; PLEKHB2 (IntAct) [PMID 25260751]; POLI (IntAct) [PMID 25260751]; POMP (BioGRID) [PMID 22939629]; PPIA (IntAct) [PMID 26496610].
UBE2V1 interacts with PRKN (IntAct/BioGRID) [PMID 16339143, 19880420, 20940148, 21694720, 32814053]; PSMB1 (BioGRID) [PMID 22939629]; PSMD14 (BioGRID) [PMID 29537486, 35530310]; PSMD4 (IntAct) [PMID 25260751]; RAB3IL1 (IntAct) [PMID 25260751]; RAB7A (BioGRID) [PMID 26344197]; RABEP2 (IntAct) [PMID 25260751]; RAD18 (IntAct) [PMID 25260751]; RAD23A (IntAct) [PMID 25260751]; RAD51AP1 (IntAct) [PMID 25260751]; RAF1 (BioGRID) [PMID 36244648]; RBCK1 (IntAct) [PMID 25260751]; RBP2 (IntAct) [PMID 25260751]; RC3H1 (BioGRID) [PMID 26489670]; RC3H2 (BioGRID) [PMID 26489670]; RFWD3 (IntAct) [PMID 25260751]; RHBDD1 (IntAct) [PMID 25260751]; RHBDF2 (BioGRID) [PMID 29069608]; RIOK3 (IntAct) [PMID 25260751]; RNF10 (IntAct/BioGRID) [PMID 19549727]; RNF11 (IntAct/BioGRID) [PMID 19549727, 28292929, 32814053]; RNF111 (IntAct/BioGRID) [PMID 19549727, 25260751]; RNF114 (IntAct) [PMID 25260751]; RNF122 (IntAct) [PMID 25260751]; RNF126 (IntAct) [PMID 25260751].
UBE2V1 interacts with RNF13 (IntAct) [PMID 25260751]; RNF135 (IntAct) [PMID 25260751]; RNF14 (IntAct/BioGRID) [PMID 19549727]; RNF141 (IntAct) [PMID 25260751]; RNF144A (IntAct/BioGRID) [PMID 19549727]; RNF182 (IntAct) [PMID 25260751]; RNF185 (IntAct/BioGRID) [PMID 19549727]; RNF2 (IntAct/BioGRID) [PMID 19549727]; RNF34 (IntAct) [PMID 25260751]; RNF4 (IntAct) [PMID 25260751]; RNF40 (BioGRID) [PMID 35831314]; RNF5 (IntAct/BioGRID) [PMID 19549727]; RPS27A (DIP) [PMID 22367539]; SFN (BioGRID) [PMID 22863883]; SHISA4 (IntAct/BioGRID) [PMID 32296183]; SLC10A1 (BioGRID) [PMID 32296183]; SLC10A6 (BioGRID) [PMID 32296183]; SLC18A3 (BioGRID) [PMID 32296183]; SLC30A4 (BioGRID) [PMID 32296183]; SLC9B2 (IntAct) [PMID 25260751]; SMURF1 (IntAct/BioGRID) [PMID 20804422, 25260751]; SOD1 (BioGRID) [PMID 26344197]; SOX2 (BioGRID) [PMID 34732716]; SPART (IntAct) [PMID 25260751]; SQSTM1 (IntAct) [PMID 25260751].
UBE2V1 interacts with STAM (IntAct) [PMID 25260751]; STAM2 (IntAct) [PMID 25260751]; STOM (BioGRID) [PMID 32296183]; STUB1 (IntAct/BioGRID) [PMID 16307917, 18042044, 21911421, 22939629, 25260751, 26010904 and 1 more]; TAB1 (IntAct) [PMID 25260751]; TAGLN2 (BioGRID) [PMID 26344197]; TARDBP (IntAct) [PMID 32814053]; TCTN3 (BioGRID) [PMID 26638075]; TGM2 (BioGRID) [PMID 22863883]; THRA (IntAct) [PMID 25260751]; TMEM31 (BioGRID) [PMID 32296183]; TMEM52B (BioGRID) [PMID 32296183]; TMX2 (BioGRID) [PMID 32296183]; TNIP1 (IntAct) [PMID 25260751]; TNIP2 (IntAct) [PMID 25260751]; TOM1 (IntAct) [PMID 25260751]; TOM1L2 (IntAct) [PMID 25260751]; TRAF2 (IntAct/BioGRID) [PMID 11057907, 25260751]; TRAF3IP2 (BioGRID) [PMID 19825828]; TRAF6 (IntAct/BioGRID/HPRD) [PMID 11057907, 15125833, 15327770, 17135271, 18710948, 19549727 and 6 more]; TRHR (BioGRID) [PMID 32296183]; TRIM11 (IntAct) [PMID 25260751]; TRIM21 (IntAct) [PMID 25260751]; TRIM23 (IntAct) [PMID 25260751]; TRIM25 (BioGRID) [PMID 27425606, 29117863].
UBE2V1 interacts with TRIM32 (IntAct/BioGRID) [PMID 19549727, 21143188, 32296183]; TRIM39 (IntAct/BioGRID) [PMID 19549727]; TRIM5 (IntAct/BioGRID) [PMID 19549727]; TRIM52 (IntAct) [PMID 25260751]; TRIM67 (BioGRID) [PMID 36215168]; TRIM8 (IntAct/BioGRID) [PMID 19549727]; TSPAN17 (IntAct) [PMID 25260751]; TTC9C (BioGRID) [PMID 22939629]; TXN (BioGRID) [PMID 22939629]; TXNDC5 (BioGRID) [PMID 22863883]; UBA1 (IntAct) [PMID 25260751]; UBA52 (DIP) [PMID 22367539]; UBAC1 (IntAct) [PMID 25260751]; UBAP1 (IntAct) [PMID 25260751]; UBASH3B (IntAct) [PMID 25260751]; UBB (IntAct/DIP) [PMID 19427028, 22367539]; UBC (DIP/BioGRID) [PMID 12834344, 22367539, 33576509, 34642328]; UBE2A (BioGRID) [PMID 22939629]; UBE2B (IntAct/BioGRID) [PMID 22939629, 25260751]; UBE2C (IntAct/BioGRID) [PMID 22939629, 25260751]; UBE2D1 (IntAct) [PMID 19427028]; UBE2D2 (BioGRID) [PMID 22939629]; UBE2D3 (IntAct) [PMID 25260751]; UBE2E1 (IntAct/BioGRID) [PMID 25260751, 35831314]; UBE2E2 (IntAct) [PMID 25260751].
UBE2V1 interacts with UBE2G1 (IntAct) [PMID 25260751]; UBE2K (IntAct/BioGRID) [PMID 25260751, 26344197]; UBE2L3 (IntAct) [PMID 19427028]; UBE2N (IntAct/DIP/BioGRID/HPRD) [PMID 11057907, 15147900, 16129784, 16215985, 16307917, 17709375 and 17 more]; UBE2O (IntAct) [PMID 25260751]; UBE2S (IntAct) [PMID 25260751]; UBE2T (IntAct) [PMID 25260751]; UBE2V2 (BioGRID) [PMID 22939629, 33961781]; UBE3A (IntAct) [PMID 25260751]; UBE4B (BioGRID) [PMID 22939629]; UBOX5 (IntAct/BioGRID) [PMID 19549727]; UBQLN1 (IntAct/BioGRID) [PMID 25260751, 25416956, 32296183, 32814053]; UBQLN2 (IntAct/BioGRID) [PMID 32296183]; UBQLN4 (IntAct) [PMID 25260751]; UBXN6 (IntAct) [PMID 25260751]; UBXN7 (IntAct/BioGRID) [PMID 22939629, 25260751]; UCHL3 (BioGRID) [PMID 22939629]; UCHL5 (IntAct) [PMID 25260751]; UFD1 (IntAct) [PMID 25260751]; UGDH (BioGRID) [PMID 22939629]; ULK4 (BioGRID) [PMID 22939629]; USP28 (IntAct) [PMID 25260751]; USP34 (BioGRID) [PMID 22939629]; VCP (BioGRID) [PMID 35562734]; VHL (IntAct) [PMID 17353931].
UBE2V1 interacts with XBP1 (IntAct/BioGRID) [PMID 32296183]; XIAP (IntAct/BioGRID) [PMID 19549727, 25260751]; YAF2 (IntAct) [PMID 25260751]; YKT6 (BioGRID) [PMID 26344197]; YWHAG (BioGRID) [PMID 22863883]; YWHAQ (BioGRID) [PMID 22863883]; YWHAZ (BioGRID) [PMID 22863883]; ZDHHC5 (IntAct) [PMID 31402609]; ZFAND3 (IntAct) [PMID 25260751]; ZFAND5 (IntAct) [PMID 25260751]; ZNRD2 (BioGRID) [PMID 22939629]; ZNRF1 (IntAct/BioGRID) [PMID 19549727]; ZNRF2 (BioGRID) [PMID 32265276]; ZRANB1 (BioGRID) [PMID 35944360]; ZYX (BioGRID) [PMID 22939629].
UBE2V1 is in a complex with BCL10 (CORUM) [PMID 15125833]; MALT1 (CORUM) [PMID 15125833]; TAB2 (CORUM) [PMID 12620219, 15125833]; TRAF6 (CORUM) [PMID 12620219, 15125833]; UBE2N (IntAct/CORUM) [PMID 11057907, 12620219, 12893815, 14681455, 16129784, 16307917 and 1 more].